# 20579220-Table1

Organism: Homo sapiens
Source: Harmonizome dataset GeneSigDB Published Gene Signatures
Set type: PubMedID
Association: gene-PubMedID associations by PubMedID of publication reporting gene signature
Measurement: association by data aggregation

Genes (38):
- CHD3 (chromodomain helicase DNA binding protein 3)
- IDI1 (isopentenyl-diphosphate delta isomerase 1)
- UBA2 (ubiquitin like modifier activating enzyme 2)
- SLC1A3 (solute carrier family 1 member 3)
- DUSP1 (dual specificity phosphatase 1)
- ARHGDIB (Rho GDP dissociation inhibitor beta)
- PNN (pinin, desmosome associated protein)
- LAPTM4A (lysosomal protein transmembrane 4 alpha)
- RLBP1 (retinaldehyde binding protein 1)
- NPY1R (neuropeptide Y receptor Y1)
- SERPINB1 (serpin family B member 1)
- ALB (albumin)
- CTTN (cortactin)
- PTPRC (protein tyrosine phosphatase receptor type C)
- USP1 (ubiquitin specific peptidase 1)
- EMP1 (epithelial membrane protein 1)
- CCND2 (cyclin D2)
- MRC1 (mannose receptor C-type 1)
- IGFBP4 (insulin like growth factor binding protein 4)
- B3GNT1
- SLC31A2 (solute carrier family 31 member 2)
- MTOR (mechanistic target of rapamycin kinase)
- IGF2 (insulin like growth factor 2)
- EIF3I (eukaryotic translation initiation factor 3 subunit I)
- RDX (radixin)
- CDC25B (cell division cycle 25B)
- PELO (pelota mRNA surveillance and ribosome rescue factor)
- CD81 (CD81 molecule)
- CARHSP1 (calcium regulated heat stable protein 1)
- ITGAV (integrin subunit alpha V)
- TENT4B (terminal nucleotidyltransferase 4B)
- ZHX3 (zinc fingers and homeoboxes 3)
- TM4SF1 (transmembrane 4 L six family member 1)
- FOS (Fos proto-oncogene, AP-1 transcription factor subunit)
- ARF4 (ARF GTPase 4)
- CCNC (cyclin C)
- CYP1B1 (cytochrome P450 family 1 subfamily B member 1)
- FN1 (fibronectin 1)

Study: PMID:20579220
Link: http://genesigdb.org/genesigdb/signaturedetail.jsp?signatureId=20579220-Table1
